# postsynaptic membrane

Organism: Gallus gallus
Source: Gene Ontology annotations
Aspect: cellular component
Evidence codes: EXP inferred from experiment; IBA biological aspect of ancestor; IDA direct assay; IEA electronic annotation; ISS sequence or structural similarity

A specialized area of membrane facing the presynaptic membrane on the tip of the nerve ending and separated from it by a minute cleft (the synaptic cleft). Neurotransmitters cross the synaptic cleft and transmit the signal to the postsynaptic membrane.

Genes annotated directly (19):
- CALB1 (calbindin 1): located in, IDA PMID:15827379
- CDH2 (cadherin 2): is active in, IDA (part of midbrain) PMID:8909549
- CHRNA1 (cholinergic receptor nicotinic alpha 1 subunit): is active in, IBA | located in, IEA; ISS
- CHRNA7 (cholinergic receptor nicotinic alpha 7 subunit): located in, IEA; ISS | is active in, IBA
- CSPG5 (chondroitin sulfate proteoglycan 5): is active in, IBA; IEA
- DAGLA (diacylglycerol lipase alpha): is active in, IBA; IEA
- GABRB3 (gamma-aminobutyric acid type A receptor beta3 subunit): is active in, IBA; IEA | located in, IEA; ISS
- GABRR3 (gamma-aminobutyric acid type A receptor rho3 subunit): is active in, IEA | located in, IEA
- GPHN (gephyrin): is active in, IBA | located in, EXP PMID:10649567; IEA; ISS
- GPR158 (G protein-coupled receptor 158): is active in, IEA | located in, IEA
- KCND2 (potassium voltage-gated channel subfamily D member 2): is active in, IBA; IEA | located in, IEA
- LRRC7 (leucine rich repeat containing 7): colocalizes with, IBA
- NRP2 (neuropilin 2): is active in, IBA; IEA
- PDLIM4 (PDZ and LIM domain 4): located in, ISS
- RAPSN (receptor associated protein of the synapse): is active in, IEA | located in, IEA
- SCRIB (scribble planar cell polarity protein): colocalizes with, IBA; IEA
- SHANK2 (SH3 and multiple ankyrin repeat domains 2): colocalizes with, IBA
- SHANK3 (SH3 and multiple ankyrin repeat domains 3): colocalizes with, IBA
- TENM2 (teneurin transmembrane protein 2): located in, IEA; ISS

Genes annotated directly: is active in, IEA (24):
- HCN1 (hyperpolarization activated cyclic nucleotide gated potassium channel 1)
- EPHB2 (EPH receptor B2)
- FLRT3 (fibronectin leucine rich transmembrane protein 3)
- SUSD4 (sushi domain containing 4)
- TRPV1 (transient receptor potential cation channel subfamily V member 1)
- ERBB2 (erb-b2 receptor tyrosine kinase 2)
- PCDH17 (protocadherin 17)
- EPHA4 (EPH receptor A4)
- CLMP (CXADR like membrane protein)
- CNTN2 (contactin 2)
- NAPEPLD (N-acyl phosphatidylethanolamine phospholipase D)
- SLC6A6 (solute carrier family 6 member 6)
- RAC1 (ras-related C3 botulinum toxin substrate 1 (rho family, small GTP binding protein Rac1))
- DRD2 (dopamine receptor D2)
- LOC107054133 (uncharacterized LOC107054133)
- GNB5 (G protein subunit beta 5)
- CNTN1 (contactin 1)
- GABRD (gamma-aminobutyric acid type A receptor delta subunit)
- FLRT2 (fibronectin leucine rich transmembrane protein 2)
- CADM1 (cell adhesion molecule 1)
- DOK7 (docking protein 7)
- ERBB3 (erb-b2 receptor tyrosine kinase 3)
- RGS7 (regulator of G protein signaling 7)
- CTNNB1 (catenin beta 1)

Genes annotated directly: located in, IEA (80):
- ADGRL3 (adhesion G protein-coupled receptor L3)
- ANK2 (ankyrin 2)
- ANK3 (ankyrin 3)
- ATAD1 (ATPase family, AAA domain containing 1)
- CADPS2 (calcium dependent secretion activator 2)
- CBLN1 (cerebellin 1 precursor)
- CHRM3 (cholinergic receptor muscarinic 3)
- CHRM4 (cholinergic receptor muscarinic 4)
- CHRM5 (cholinergic receptor muscarinic 5)
- CHRNA10 (cholinergic receptor, nicotinic, alpha 10 (neuronal))
- CHRNA8 (neuronal acetylcholine receptor subunit alpha-7-like)
- CHRNA9 (cholinergic receptor nicotinic alpha 9 subunit)
- CHRNB1
- CHRNB2 (cholinergic receptor nicotinic beta 2 subunit)
- CHRNB4 (cholinergic receptor nicotinic beta 4 subunit)
- CHRND (cholinergic receptor nicotinic delta subunit)
- CHRNG (cholinergic receptor nicotinic gamma subunit)
- CLSTN1 (calsyntenin 1)
- CLSTN2 (calsyntenin 2)
- CLSTN3 (calsyntenin 3)
- CYTIP (cytohesin 1 interacting protein)
- DAG1 (dystroglycan 1)
- DLG2 (discs large MAGUK scaffold protein 2)
- DMD (dystrophin)
- DNAJA3 (DnaJ heat shock protein family (Hsp40) member A3)
- FAIM2 (Fas apoptotic inhibitory molecule 2)
- FMR1 (Fragile X messenger ribonucleoprotein 1)
- GABBR2 (gamma-aminobutyric acid type B receptor subunit 2)
- GABRA2 (gamma-aminobutyric acid type A receptor alpha2 subunit)
- GABRA3 (gamma-aminobutyric acid type A receptor alpha3 subunit)
- GABRA4 (gamma-aminobutyric acid type A receptor alpha4 subunit)
- GABRA5 (gamma-aminobutyric acid type A receptor alpha5 subunit)
- GABRB2 (gamma-aminobutyric acid type A receptor beta2 subunit)
- GABRE (gamma-aminobutyric acid type A receptor gamma3 subunit)
- GABRG1 (gamma-aminobutyric acid type A receptor gamma1 subunit)
- GABRG3 (gamma-aminobutyric acid type A receptor subunit gamma3)
- GABRQ (gamma-aminobutyric acid (GABA) A receptor, theta)
- GABRR1 (gamma-aminobutyric acid type A receptor rho1 subunit)
- GABRR2 (gamma-aminobutyric acid type A receptor rho2 subunit)
- GLRA1 (glycine receptor alpha 1)
- GLRA2 (glycine receptor alpha 2)
- GLRA3 (glycine receptor alpha 3)
- GLRA4 (glycine receptor alpha 4)
- GLRB (glycine receptor beta)
- GPR179 (G protein-coupled receptor 179)
- GRIA1 (glutamate ionotropic receptor AMPA type subunit 1)
- GRIA2 (glutamate ionotropic receptor AMPA type subunit 2)
- GRIA3 (glutamate ionotropic receptor AMPA type subunit 3)
- GRIA4 (glutamate ionotropic receptor AMPA type subunit 4)
- GRID1 (glutamate ionotropic receptor delta type subunit 1)
- GRID2 (glutamate ionotropic receptor delta type subunit 2)
- GRIK1 (glutamate ionotropic receptor kainate type subunit 1)
- GRIK2 (glutamate ionotropic receptor kainate type subunit 2)
- GRIK3 (glutamate ionotropic receptor kainate type subunit 3)
- GRIK4 (glutamate ionotropic receptor kainate type subunit 4)
- GRIN1 (glutamate ionotropic receptor NMDA type subunit 1)
- GRIN2A (glutamate ionotropic receptor NMDA type subunit 2A)
- GRIN2C (glutamate ionotropic receptor NMDA type subunit 2C)
- GRIN3A (glutamate ionotropic receptor NMDA type subunit 3A)
- GRIN3B (glutamate ionotropic receptor NMDA type subunit 3B)
- GRM1 (glutamate metabotropic receptor 1)
- GRM3 (glutamate metabotropic receptor 3)
- HTR3A (5-hydroxytryptamine receptor 3A)
- HTR3AL (5-hydroxytryptamine receptor 3A like)
- IGSF9B (immunoglobulin superfamily member 9B)
- ITGB3 (integrin subunit beta 3)
- KBP (kainate binding protein)
- LRFN3 (leucine rich repeat and fibronectin type III domain containing 3)
- LRRTM1 (leucine rich repeat transmembrane neuronal 1)
- LRRTM2 (leucine rich repeat transmembrane neuronal 2)
- LRRTM3 (leucine rich repeat transmembrane neuronal 3)
- LRRTM4 (leucine rich repeat transmembrane neuronal 4)
- MUSK (muscle associated receptor tyrosine kinase)
- NECTIN3 (nectin cell adhesion molecule 3)
- PCDH8 (protocadherin 8)
- SRGAP2 (SLIT-ROBO Rho GTPase activating protein 2)
- SYAP1 (synapse associated protein 1)
- TRAPPC4 (trafficking protein particle complex 4)
- UTRN (utrophin)
- ZC4H2 (zinc finger C4H2-type containing)

Genes annotated directly: is active in, IBA (10):
SHISA6, KCNC1, KCNMA1, SLC8A2, KCNC2, SHISA8, SHISA9, KCNC4, DBN1, HMP19

Genes annotated directly: is active in, IBA | located in, IEA (13):
CHRNA2, CHRNA3, CHRNA4, CHRNA5, CHRNA6, CHRNB3, KCNB1, KCTD12B, KCTD16, KCTD8, LHFPL4, NSG1, RPH3A

Genes annotated directly: located in, ISS; IEA (7):
ARC, ASIC1, CHRM2, GABRA1, GABRA6, GABRG2, GRIN2B

Further genes annotated to more specific terms (49):
- CACNA1C (calcium voltage-gated channel subunit alpha1 C)
- SLITRK1 (SLIT and NTRK like family member 1)
- FGF22 (fibroblast growth factor 22)
- PTPRS (protein tyrosine phosphatase, receptor type S)
- ABHD17C (abhydrolase domain containing 17C)
- GSG1L (GSG1 like)
- ELFN2 (extracellular leucine rich repeat and fibronectin type III domain containing 2)
- LRRC4C (leucine rich repeat containing 4C)
- CSMD2 (CUB and Sushi multiple domains 2)
- ATP2B2 (ATPase plasma membrane Ca2+ transporting 2)
- ADGRB3 (adhesion G protein-coupled receptor B3)
- GRM5 (glutamate receptor, metabotropic 5)
- NTM (neurotrimin)
- NOTCH1 (notch 1)
- CACNG3 (calcium voltage-gated channel auxiliary subunit gamma 3)
- A0A8V0YC00
- SEMA4B (semaphorin 4B)
- C1QA (complement C1q A chain)
- ADCY1 (adenylate cyclase 1)
- A0A8V0ZAK7
- CACNG2 (calcium voltage-gated channel auxiliary subunit gamma 2)
- SYNDIG1 (synapse differentiation inducing 1)
- ADAM22 (ADAM metallopeptidase domain 22)
- SLC12A5 (solute carrier family 12 (potassium/chloride transporter), member 5)
- KCNT1 (potassium sodium-activated channel subfamily T member 1)
- CACNG4 (calcium voltage-gated channel auxiliary subunit gamma 4)
- IQSEC3 (IQ motif and Sec7 domain 3)
- PLPPR4 (phospholipid phosphatase related 4)
- RGS9 (regulator of G-protein signaling 9)
- ERBB4 (erb-b2 receptor tyrosine kinase 4)
- LRFN5 (leucine rich repeat and fibronectin type III domain containing 5)
- PTPRO (protein tyrosine phosphatase, receptor type O)
- DLG3 (discs large MAGUK scaffold protein 3)
- RGS7BP (regulator of G-protein signaling 7 binding protein)
- SLITRK5 (SLIT and NTRK like family member 5)
- LOC107049953 (semaphorin-4C-like)
- NETO2 (neuropilin and tolloid like 2)
- IQSEC1 (IQ motif and Sec7 domain 1)
- NETO1 (neuropilin and tolloid like 1)
- ANP32E (acidic nuclear phosphoprotein 32 family member E)
- SORCS3 (sortilin related VPS10 domain containing receptor 3)
- ABHD17B (abhydrolase domain containing 17B)
- VWC2 (von Willebrand factor C domain containing 2)
- DLG1 (discs large MAGUK scaffold protein 1)
- HSPA8 (heat shock protein family A (Hsp70) member 8)
- ELFN1 (extracellular leucine rich repeat and fibronectin type III domain containing 1)
- LRFN2 (leucine rich repeat and fibronectin type III domain containing 2)
- MKLN1 (muskelin 1)
- VANGL2 (VANGL planar cell polarity protein 2)

Identifier: GO:0045211
Synonyms: post-synaptic membrane
Parent terms: is a synaptic membrane; part of postsynapse
Child terms with annotated genes: extrinsic component of postsynaptic membrane (3); postsynaptic specialization membrane (90)
